combined oxidative phosphorylation deficiency 39
Rattus norvegicus, Rat Genome Database disease ontology annotations

A combined oxidative phosphorylation deficiency that has material basis in homozygous or compound heterozygous mutation in the GFM2 gene on chromosome 5q13.3.

Identifier: DOID:0111475
Synonyms: COXPD39; GFM2-RELATED CONDITION
Parent terms: is a autosomal recessive disease; is a combined oxidative phosphorylation deficiency
Evidence codes: ISO sequence orthology

Genes annotated directly (1):
- Gfm2 (GTP dependent ribosome recycling factor mitochondrial 2): ISO from OMIM; ISO from ClinVar PMID:17576681
